# HP_ABNORMAL_CIRCULATING_CARBOHYDRATE_CONCENTRATION

Organism: Homo sapiens
Source: MSigDB 2026.2.Hs, Human Phenotype Ontology

Abnormal circulating carbohydrate concentration. A deviation from the normal concentration of a carbohydrate in the blood circulation. [https://orcid.org/0000-0002-0736-9199]

Members (374):
AAAS, ABCC8, ACAD8, ACAD9, ACADM, ACADS, ACADSB, ACADVL, ACAT1, ACSF3, ACSL5, ADRA2A, AFF4, AGL, AKT2, ALDH7A1, ALDOB, ALG12, ALMS1, ALPK3, APC2, APPL1, ARL6, ARMC5, ASXL2,
ATIC, ATP5F1D, ATP7A, AUH, BBIP1, BBS1, BBS10, BBS12, BBS2, BBS4, BBS5, BBS7, BBS9, BCKDHA, BCS1L, BLK, BMP6, CA5A, CACNA1C, CACNA1S, CAMKMT, CDKN1C, CDON, CEL, CEP19,
CEP290, CFAP418, CIC, CLPB, COG7, COG8, COX10, COX11, COX16, CPT1A, CPT2, CTDP1, CYB561, CYC1, CYP11A1, CYP21A2, DAP3, DBH, DCXR, DDC, DGUOK, DIS3L2, DLD, DLST, DMXL2,
DNAJC19, DNMT3A, DOLK, DOT1L, DYRK1B, EBP, EHHADH, EIF2S3, ENPP1, EPAS1, ETFA, ETFB, ETFDH, FAH, FARSB, FBP1, FBXO22, FDXR, FGF20, FH, FOXA2, FOXRED1, FUT8, G6PC1, GABRA3,
GALE, GALK1, GALM, GALT, GATA6, GATB, GATC, GATM, GBA1, GCDH, GCK, GCSH, GFM1, GFM2, GFRA1, GH1, GHR, GHSR, GJA1, GK, GLI2, GLI3, GLUD1, GLYCTK, GMPPA,
GPC3, GPC4, GPR161, GRB10, GREB1L, GYS1, GYS2, H19, HADH, HADHA, HADHB, HERC1, HESX1, HFE, HMGA2, HMGCL, HMGCS2, HNF1A, HNF4A, HRAS, HSD17B10, HSD3B2, HTRA2, HYMAI, HYOU1,
IARS1, IARS2, IFT172, IFT27, IFT74, IGF1, IGF2, IL6, INS, INSR, IRF4, ITGA8, KCNE3, KCNJ11, KCNJ18, KCNQ1, KCNQ1OT1, KDM6A, KDM6B, KHK, KIF1B, KLF11, KMT2D, LHX3, LHX4,
LMNA, LRPPRC, LZTFL1, MADD, MAX, MC2R, MCCC1, MCCC2, MDH2, MEN1, MICOS13, MKKS, MKS1, MLYCD, MMAB, MMACHC, MMUT, MPC1, MPV17, MRAP, MRPL39, MRPS2, MRPS28, MRPS7, MSL3,
MT-CYB, MT-ND1, MT-ND2, MT-ND3, MTO1, MTOR, MYT1L, NAB2, NARS2, NBAS, NDUFA1, NDUFA11, NDUFA6, NDUFA9, NDUFAF1, NDUFAF2, NDUFAF3, NDUFAF4, NDUFAF5, NDUFAF6, NDUFAF8, NDUFB10, NDUFB11, NDUFB3, NDUFB9,
NDUFS1, NDUFS2, NDUFS3, NDUFS4, NDUFS6, NDUFS7, NDUFS8, NDUFV1, NDUFV2, NEUROD1, NEUROG3, NF1, NFKB2, NFS1, NNT, NOS3, NOTCH3, NPHP1, NR1H4, NR3C1, NSD1, NUBPL, ODC1, OPLAH, OTC,
OTX2, PAK1, PAX4, PC, PCCA, PCCB, PCK1, PCK2, PCSK1, PCYT1A, PDX1, PET100, PEX1, PGM1, PHKA1, PHKA2, PHKB, PHKG2, PIK3R1, PLAAT3, PLAG1, PLAGL1, PLPBP, PNPO, POGZ,
POLR1A, POMC, POR, POU1F1, PPARG, PPM1B, PPP1R15B, PPP2R5D, PREPL, PRKAG2, PROKR2, PROP1, PRORP, PSAP, PTBP1, PTEN, PTF1A, PYGL, QRSL1, RET, RFC4, RFX6, RIMS2, RNF125, ROBO1,
RPIA, RPL17, RRAGC, SAMD9, SCAPER, SCLT1, SCN4A, SCO1, SDCCAG8, SDHA, SDHAF2, SDHB, SDHC, SDHD, SECISBP2, SERAC1, SGPL1, SH2B1, SHPK, SKIC3, SLC16A1, SLC1A1, SLC22A5, SLC25A11, SLC25A13,
SLC25A20, SLC25A36, SLC2A2, SLC34A1, SLC37A4, SLC3A1, SLC52A1, SLC5A2, SNIP1, SORD, SOX3, STAR, STAT3, STAT6, STIM1, SUCLG1, TAFAZZIN, TANGO2, TBX19, TEFM, TFAM, TFE3, TFG, TIMMDC1, TKT,
TMEM126B, TMEM127, TRAPPC11, TRIM32, TRMT10A, TRPM3, TTC8, TXNRD2, UCP2, UQCC3, UQCRB, UQCRC2, UQCRH, VHL, WARS2, WDPCP, WDR11, WNT9B, WRN, YARS1, YY1, ZFP57, ZMPSTE24, ZRSR2

Exact source: HP:0011013
